# TIMM9

Organism: Homo sapiens
Source: Harmonizome dataset Pathway Commons Protein-Protein Interactions
Set type: interacting protein
Association: protein-protein associations from low-throughput or high-throughput protein-protein interaction data
Measurement: association by data aggregation

translocase of inner mitochondrial membrane 9 homolog (yeast). TIMM9 belongs to a family of evolutionarily conserved proteins that are organized in heterooligomeric complexes in the mitochondrial intermembrane space. These proteins mediate the import and insertion of hydrophobic membrane proteins into the mitochondrial inner membrane.[supplied by OMIM, Apr 2004] (NCBI Entrez Gene Database, 26520)

Genes (176):
ACADVL, ACTN1, AHCY, AHNAK, AHSG, ALDOA, ANXA1, ANXA3, ANXA5, APMAP, ARF1, ARF4, ATF2, ATP1A1, ATP2A2, ATP2A3, ATP5F1B, ATP5PO, BAG3, BASP1, BCAP31, BSG, CALM1, CALR, CALU,
CANX, CAP1, CCT2, CCT3, CCT4, CCT5, CD44, CFL1, CHCHD4, CLIC1, COLGALT1, CS, CTNNB1, CTNND1, CTTN, CYC1, CYCS, DDOST, DDX39B, DES, DHX9, DLD, EEF1D, EEF2, EIF5A,
ENO1, ERO1A, ERP29, FH, FSCN1, FUBP1, GANAB, GAPDH, GFER, GLS, GLUD2, GNB2, GRPEL1, GSTP1, HADHA, HADHB, HBA2, HK1, HNF4A, HNRNPH1, HNRNPM, HSP90AA1, HSP90AB1, HSP90B1, HSPB1,
HSPD1, HSPE1, HSPH1, HTRA2, IMMT, ITGA2, ITGB1, ITGB4, KRT18, KRT7, KRT8, LDHA, LDHB, MARCKS, MAX, MDH2, MPST, MYC, MYDGF, MYL6, NACA, NADK2, NDUFV1, NIT2, NME2P1,
NRF1, OAT, OXCT1, P4HB, PCBP1, PCNA, PDIA3, PDIA4, PFN1, PGAM1, PGK1, PHB1, PHB2, PKM, PPIA, PPIB, PPIF, PRDX3, PRDX5, PRDX6, PSMD2, PTPN1, RAB11A, RAB14, RAB2A,
RAB2B, RAB7A, RHOC, RPN1, RTN4, S100A10, S100A11, S100A2, SART1, SEC22B, SERPINH1, SFN, SFPQ, SFXN1, SHMT2, SLC25A12, SLC25A13, SLC25A6, SLC2A1, SLC3A2, SQOR, STIP1, TACSTD2, TAF1, TAGLN2,
TCP1, TFRC, THOP1, TIMM10, TIMM10B, TIMM22, TMED10, TMX1, TPI1, TPM1, TPM3, TPM4, TUBB, TXNDC5, UBC, UQCRC1, UQCRC2, UQCRFS1, VAPA, VDAC1, VDAC2, VDAC3, VIM, YWHAB, YWHAG,
YWHAZ

Link: http://www.ncbi.nlm.nih.gov/gene/26520
